exostosis
Homo sapiens, DISEASES (Jensen lab), knowledge channel; confidence from 1 to 5

A hyperostosis that involves formation of new bone on the surface of preexisting bone.

Identifier: DOID:203
Synonyms: bony outgrowth; exostoses; orbital exostosis; swimmer's exostosis
Parent terms: is a hyperostosis
Child terms with annotated genes: hereditary multiple exostoses (4)

Genes annotated directly (2):
- EXT2 (exostosin glycosyltransferase 2): confidence 5, MedlinePlus | confidence 4, UniProtKB-KW
- EXT1 (exostosin glycosyltransferase 1): confidence 5, MedlinePlus | confidence 4, UniProtKB-KW

Further genes annotated to more specific terms (2):
- ALX4 (ALX homeobox 4)
- PHF21A (PHD finger protein 21A)
